# self proteolysis

Organism: Homo sapiens
Source: Harmonizome dataset GO Biological Process Annotations 2023
Set type: biological process
Association: gene-biological process associations from curated gene annotations
Measurement: association by literature curation

The hydrolysis of proteins into smaller polypeptides and/or amino acids by cleavage of their own peptide bonds. (Gene Ontology, GO_0097264)

Genes (12):
DHH, ADGRV1, CAPN1, TMPRSS6, LGMN, CASP8, CARD8, IHH, NLRP1, CAPN3, SHH, CAPN7

Link: http://amigo.geneontology.org/amigo/term/GO_0097264
